# antigen processing and presentation of exogenous peptide antigen via MHC class II

Organism: Gallus gallus
Source: Gene Ontology annotations
Aspect: biological process
Evidence codes: IBA biological aspect of ancestor; IEA electronic annotation

The process in which an antigen-presenting cell expresses a peptide antigen of exogenous origin on its cell surface in association with an MHC class II protein complex. The peptide antigen is typically, but not always, processed from a whole protein.

Genes annotated directly (3):
- LGMN (legumain): involved in, IEA
- PIKFYVE (phosphoinositide kinase, FYVE-type zinc finger containing): involved in, IEA
- CTSE1 (cathepsin E1): involved in, IBA; IEA

Genes annotated directly: involved in, IBA (11):
A0A8V0X9R3 B2M BLB1 BLB2 DMA DMB1 DMB2 MHCY2B1 MHCY2B2 MHCY2B7 P23068

Identifier: GO:0019886
Synonyms: exogenous peptide antigen processing and presentation via MHC class II
Parent terms: is a antigen processing and presentation of exogenous peptide antigen; is a antigen processing and presentation of peptide antigen via MHC class II
